# quercetin 3'-O-glucosyltransferase activity

Organism: Arabidopsis thaliana
Source: Gene Ontology annotations
Aspect: molecular function
Evidence codes: IDA direct assay

Catalysis of the transfer of a glucosyl group from UDP-glucose to the 3'-hydroxy group of a quercetin molecule.

Genes annotated directly (3):
- UGT71C1 (UDP-glucosyl transferase 71C1): enables, IDA PMID:15352060
- UGT88A1 (UDP-glucosyl transferase 88A1): enables, IDA PMID:15352060
- UGT71C2 (UDP-glucosyl transferase 71C2): enables, IDA PMID:15352060

Identifier: GO:0080045
Parent terms: is a UDP-glucosyltransferase activity
